# Pregnancy

Organism: Homo sapiens
Source: Human Protein Atlas

Genes (2):
- PCSK5 (proprotein convertase subtilisin/kexin type 5)
- DDR1 (discoidin domain receptor tyrosine kinase 1)
